Organism: Homo sapiens
Source: Enrichr library PheWeb 2019
Set type: genes mapped to variants associated with a trait
Resource: http://pheweb.sph.umich.edu/

Genes (28):
ST6GAL2 NCAM2 MAN1A1 AADACL4 DLGAP1 MALRD1 ADCYAP1 ANO1 AKAIN1 PAK5 LINC01548 SPRY2 ANTXR1 MEGF11 UXS1 CD6 RAB6C RMND1 FDX1 RTL6 THADA JHY MUC4 MDH1B CES5A
TMEM132C NGEF FAM181B

Set: Fracture of hand or wrist
